GOBP_MONOSACCHARIDE_CATABOLIC_PROCESS
Homo sapiens, MSigDB 2026.2.Hs, GO biological process

monosaccharide catabolic process

Exact source: GO:0046365

Members (54):
- ADCY10 (adenylate cyclase 10)
- ALDOA (aldolase, fructose-bisphosphate A)
- ALDOB (aldolase, fructose-bisphosphate B)
- ALDOC (aldolase, fructose-bisphosphate C)
- DHDH (dihydrodiol dehydrogenase)
- ENO1 (enolase 1)
- ENO2 (enolase 2)
- ENO3 (enolase 3)
- FOXK1 (forkhead box K1)
- FOXK2 (forkhead box K2)
- FUT1 (fucosyltransferase 1 (H blood group))
- FUT2 (fucosyltransferase 2 (H blood group))
- FUT4 (fucosyltransferase 4)
- FUT5 (fucosyltransferase 5)
- FUT6 (fucosyltransferase 6)
- FUT7 (fucosyltransferase 7)
- FUT8 (fucosyltransferase 8)
- FUT9 (fucosyltransferase 9)
- GALE (UDP-galactose-4-epimerase)
- GALK1 (galactokinase 1)
- GALM (galactose mutarotase)
- GALT (galactose-1-phosphate uridylyltransferase)
- GAPDH (glyceraldehyde-3-phosphate dehydrogenase)
- GAPDHS (glyceraldehyde-3-phosphate dehydrogenase, spermatogenic)
- GCK (glucokinase)
- GLB1 (galactosidase beta 1)
- GLB1L (galactosidase beta 1 like)
- GLB1L2 (galactosidase beta 1 like 2)
- GLB1L3 (galactosidase beta 1 like 3)
- GLYCTK (glycerate kinase)
- GPI (glucose-6-phosphate isomerase)
- HK1 (hexokinase 1)
- HK2 (hexokinase 2)
- HK3 (hexokinase 3)
- HSD17B14 (hydroxysteroid 17-beta dehydrogenase 14)
- LRP5 (LDL receptor related protein 5)
- MPI (mannose phosphate isomerase)
- NUDT5 (nudix hydrolase 5)
- PFKL (phosphofructokinase, liver type)
- PFKM (phosphofructokinase, muscle)
- PFKP (phosphofructokinase, platelet)
- PGAM1 (phosphoglycerate mutase 1)
- PGAM2 (phosphoglycerate mutase 2)
- PGAM4 (phosphoglycerate mutase family member 4)
- PGK1 (phosphoglycerate kinase 1)
- PGM1 (phosphoglucomutase 1)
- PKLR (pyruvate kinase L/R)
- PKM (pyruvate kinase M1/2)
- POFUT3 (protein O-fucosyltransferase 3)
- RBKS (ribokinase)
- TKFC (triokinase and FMN cyclase)
- TKTL1 (transketolase like 1)
- TPI1 (triosephosphate isomerase 1)
- XYLB (xylulokinase)
